Relations of Homo sapiens TMSB4XP6 in MSigDB transcription factor motif sets, through Pathway Commons

TMSB4XP6 has its expression controlled by CDC5L; CUX1; LEF1; POU2F1; POU3F1; TEAD1; VSX1.